Warburg micro syndrome 3
Drosophila melanogaster, Alliance of Genome Resources disease annotations

A Warburg micro syndrome that has material basis in autosomal recessive inheritance of homozygous or compound heterozygous mutation in the RAB18 gene on chromosome 10p12.

Identifier: DOID:0110718
Synonyms: MICRO SYNDROME 3; WARBM3
Parent terms: is a Warburg micro syndrome
Evidence codes: IEA electronic annotation

Associated genes (1):
- Rab18 (Rab18): implicated via orthology, IEA based on RAB18 (Hsa), Rab18 (Mmu)
